Organism: Homo sapiens
Source: Gene Ontology annotations
Aspect: biological process
Evidence codes: IEA electronic annotation; ISS sequence or structural similarity

Genes annotated directly (2):
- PLCG2 (phospholipase C gamma 2): involved in, ISS (occurs in dendritic cell; part of response to yeast; part of antifungal innate immune response); IEA
- SYK (spleen associated tyrosine kinase): involved in, ISS (occurs in dendritic cell; part of innate immune response); IEA

Further genes annotated to more specific terms (19):
SRC, TYROBP, IKBKB, KLRC3, FYN, PAK2, KLRC2, TRAF6, PAK1, PAK3, KLRC1, EP300, MAP3K7, LYN, KLRD1, CREBBP, CLEC6A, CLEC7A, KLRC4

GO term: cellular response to lectin
Any process that results in a change in state or activity of a cell (in terms of movement, secretion, enzyme production, gene expression, etc.) as a result of a lectin stimulus. A lectin is a carbohydrate-binding protein, highly specific for binding sugar moieties.
Identifier: GO:1990858
Parent terms: is a response to lectin
Child terms with annotated genes: stimulatory C-type lectin receptor signaling pathway (21)
